Organism: Homo sapiens
Source: Rat Genome Database disease ontology annotations
Evidence codes: EXP inferred from experiment; IAGP association of genotype and phenotype

Genes annotated directly (9):
- ALX4 (ALX homeobox 4): IAGP from ClinVar PMID:19692347
- GNAQ (G protein subunit alpha q): IAGP from ClinVar PMID:23656586
- HECW2 (HECT, C2 and WW domain containing E3 ubiquitin protein ligase 2): IAGP from ClinVar
- MCM7 (minichromosome maintenance complex component 7): IAGP from ClinVar
- MRTFB (myocardin related transcription factor B): IAGP from ClinVar PMID:37013900
- POGZ (pogo transposable element derived with ZNF domain): IAGP from ClinVar PMID:25533962
- PTEN (phosphatase and tensin homolog): EXP from CTD PMID:9286463
- PUF60 (poly(U) binding splicing factor 60): IAGP from ClinVar PMID:25741868
- SATB2 (SATB homeobox 2): IAGP from ClinVar PMID:25741868

Disease: anisometropia
A condition of an inequality of refractive power of the two eyes.
Identifier: DOID:12273
Parent terms: is a refractive error
